Set: PRKDC
Species: Homo sapiens
Database: Harmonizome dataset KEA Substrates of Kinases
Description: protein kinase, DNA-activated, catalytic polypeptide. This gene encodes the catalytic subunit of the DNA-dependent protein kinase (DNA-PK). It functions with the Ku70/Ku80 heterodimer protein in DNA double strand break repair and recombination. The protein encoded is a member of the PI3/PI4-kinase family.[provided by RefSeq, Jul 2010] (NCBI Entrez Gene Database, 5591)
Link: http://www.ncbi.nlm.nih.gov/gene/5591
Set type: kinase
Association: substrate-kinase associations from low-throughput or high-throughput phosphoproteomics data
Measurement: association by data aggregation

Genes (198):
EIF3C, TPR, CDS1, SIT1, TUBGCP6, PRKCD, MARCKSL1, CDC25A, ILF3, KCTD12, BCL2L11, MBP, SYN1, STK11, IRF3, HMGA1, SRCIN1, ANAPC1, PHC2, EIF4EBP1, RAD9A, CANX, TDP1, CACNB2, KLF1,
IGFBP3, ACACA, SCAF11, LAT, GTF3C1, PAPOLB, JUN, XPA, PEX5L, HSP90AA1, MAP4, E2F1, RFC1, NCF1, APLF, SSTR3, WRN, DLG4, CIITA, ATP2A2, CHEK1, USF1, FANCD2, IRS1, NHEJ1,
RHO, F9, CDC16, CGN, RPS6, PPP6R3, ETV1, HNRNPU, RPA2, NBN, ITGA2B, ADRB2, CHEK2, RBBP8, MDC1, AIRE, ARFGEF1, PRKD1, FPR1, CNN1, SRF, ZMYND8, CFTR, SPAG9, IDH3A,
ENAH, POLR2A, PRKDC, MAGED2, PHKA1, MANF, RAD17, LMNA, ARVCF, LRP1, BRCA1, CNOT12, THRA, SRC, PPP1R12A, DCX, PPP1CB, GAP43, PRP4K, TP53, STXBP1, RPS17, XRCC4, TERF1, SMC3,
RIMS1, SRRM2, RAF1, KDM3A, CACNA1S, RAG2, KHDRBS1, GABRB1, MRE11, ACIN1, IRS2, MAZ, MATR3, RYR2, EIF4G1, ERBIN, SPTBN1, IKBKB, THRAP3, PKMYT1, NFKB1, SVIL, VCP, PTK2B, XRCC5,
YWHAZ, CSNK1E, VPS72, RPS6KB1, IL16, BEGAIN, DAGLA, ANLN, POU2F1, H2AX, SAFB2, NR3C1, MDM2, CCAR2, ZIC2, ELOA, NASP, LIPE, RGS14, ABL1, ATM, LASP1, MAP1B, VIM, SLC4A1,
INA, MYF5, EFTUD2, CTDP1, LSP1, AKT1, GABRB2, PPL, GNAZ, XRCC1, PRKAB1, MEF2C, SGO1, RAD50, SPTAN1, ARFGEF2, AFDN, NFKB2, ITPR1, ACTN1, ABLIM1, SNAPIN, POP1, GYS1, NFE2L2,
ACAP2, GFAP, CLASP1, BSN, ANAPC5, EIF4B, PDX1, DCLRE1C, SFSWAP, FNBP1, AQP4, FUS, TP53BP1, COPA, XRCC6, LIG4, DLGAP1, EPN2, MAPT, SMC1A, PBRM1, CLASRP, CASP2
